Organism: Homo sapiens
Source: Harmonizome dataset DisGeNET Gene-Disease Associations
Set type: disease
Association: gene-disease associations curated from genetic association studies
Measurement: genetic association by data aggregation from genome-wide association and other genetic association studies

Genes (14):
- NRAS (NRAS proto-oncogene, GTPase)
- CR2 (complement C3d receptor 2)
- CDKN2A (cyclin dependent kinase inhibitor 2A)
- CXCL13 (C-X-C motif chemokine ligand 13)
- PDCD1LG2 (programmed cell death 1 ligand 2)
- FCER2 (Fc epsilon receptor II)
- CLDN1 (claudin 1)
- LAG3 (lymphocyte activating 3)
- SLC2A1 (solute carrier family 2 member 1)
- BRAF (B-Raf proto-oncogene, serine/threonine kinase)
- TGFA (transforming growth factor alpha)
- BTC (betacellulin)
- EGFR (epidermal growth factor receptor)
- IGH (immunoglobulin heavy locus)

Gene list: Dendritic Cell Sarcoma, Follicular
Link: https://www.disgenet.org/browser/0/1/0/C1260325
